# Gingival Hypertrophy

Organism: Homo sapiens
Source: Harmonizome dataset DisGeNET Gene-Disease Associations
Set type: disease
Association: gene-disease associations curated from genetic association studies
Measurement: genetic association by data aggregation from genome-wide association and other genetic association studies

Genes (7):
SPARC, MMP1, TRPA1, CYP2C9, ANTXR2, POSTN, MMP3

Link: https://www.disgenet.org/browser/0/1/0/C0017567
